# hsa-miR-4655-3p

Organism: Homo sapiens
Source: Enrichr library TargetScan microRNA 2017
Set type: predicted targets of a microRNA
Resource: http://www.targetscan.org/

Genes (650):
A4GALT, ABCG5, ABHD8, ABLIM2, ABR, ACOX1, ACSM1, ACTR8, ADAM12, ADAM19, ADAP1, ADARB1, ADARB2, ADCY5, ADCY9, ADGRA2, ADGRE2, ADM2, ADORA1, ADRA2B, AEN, AFDN, AFF1, AGAP2, AGAP3,
AGPAT3, AGRN, AKAP19, AKNA, ALG12, ALPK3, ALX4, AMMECR1L, AMZ1, ANAPC2, ANKRD33B, ANKRD39, ANKS1B, ANKS3, APBA2, ARHGAP31, ARHGAP44, ARHGAP45, ARHGEF15, ARHGEF5, ARK2C, ARMC7, ARRB1, ASPNAT, ATG7,
ATP11A, ATP2B2, ATP2B3, ATP5MF-PTCD1, ATXN1L, B4GALT5, BANP, BBS5, BBX, BCAN, BCAR1, BCL6B, BSG, BSN, BTBD9, C12orf42, C16orf90, C17orf100, C19orf25, C1orf21, C1QL4, C1QTNF8, C22orf39, C2CD2L, C2CD4C,
C5AR1, C6orf47, CABP7, CACNA1B, CACNA1C, CACNG2, CACNG6, CACNG7, CACNG8, CACTIN, CALN1, CAMK2D, CARINH, CASKIN2, CAVIN1, CBFA2T2, CBLN4, CBX5, CCDC140, CCDC149, CCDC69, CCM2, CD2BP2, CDC40, CDC42,
CDC42EP3, CDC50B, CDK18, CDK3, CDKN1C, CDS2, CENPO, CENPP, CFAP20, CIB4, CLCF1, CLEC16A, CLIP3, CLYBL, CMTM4, CNGB3, CNKSR3, CNOT4, CNOT6L, CNP, CNTN2, COL23A1, COL4A2, COMTD1, CPTP,
CRB2, CSDC2, CSF3, CTIF, CTLA4, CXCL3, CYB5D1, CYP11B1, DAP, DCANP1, DCC, DCLK3, DEF8, DENND11, DEPDC5, DERL1, DESI1, DHH, DHRSX, DIP2B, DIS3, DLL4, DMP1, DNAJC5, DOHH,
DOK6, DPP6, DUSP16, E2F2, ECE1, ECHDC2, EDA, EDAR, EFHD2, EFNB1, EFR3B, EGLN3, EIF3D, EIF5AL1, ELFN1, ELFN2, EMC10, EMX1, ENC1, ENTPD6, EPB41L1, FAF2, FAIM2, FAM107A, FAM114A1,
FAM13A, FAM177B, FAM222A, FAM3A, FAM8A1, FASTKD2, FBXL16, FBXO17, FERMT2, FERRY3, FGD5, FGF17, FKBP5, FKBP6, FLT1, FLT4, FOXI2, FOXJ1, FOXO1, FOXP1, FRMPD4, FSHB, FYRD1, FZD1, FZD5,
GAB1, GAD1, GALNT17, GALNT9, GBX2, GCNT2, GJC1, GLI2, GLT1D1, GLYATL3, GOSR2, GP1BB, GPR153, GPR156, GPR173, GPR26, GPR39, GPR88, GPX1, GRAMD4, GRHL1, GRIK3, GRIN2A, GRIN2D, GRIP2,
GRK2, GRM4, GTF3C2, GYG2, H6PD, HAS1, HCFC1, HDAC4, HDLBP, HEPACAM, HEPN1, HID1, HIP1R, HIPK2, HMG20B, HRCT1, HS6ST3, HTT, IBA57, ICA1L, IFFO2, IFIT2, IFNGR2, IGBP1, IGF1R,
IGFBP5, IGSF9, IHO1, IL15RA, IL17RA, IL18BP, ILF3, INHBB, INPP5E, INSYN2A, IPO7, ITPR2, JAKMIP3, JPH2, KCNJ12, KCNJ18, KCNJ9, KCNK3, KCNMB2, KDELR2, KDSR, KIAA0930, KIAA1755, KIF13B, KIF26A,
KIRREL3, KLF3, KLHDC10, KLHDC7A, KLHL26, KLHL29, KLRG2, KMT5B, KMT5C, KRABD4, KRT38, KRT86, KRTAP10-7, LAMTOR3, LARGE1, LARP4B, LARS2, LBH, LDLRAP1, LEFTY1, LHFPL3, LHX3, LIF, LIMD2, LIN28A,
LINC02693, LINC02902, LMNTD2, LPCAT1, LPIN2, LRRC10B, LRRC14, LRRC8C, LRRFIP1, LSS, LTBR, LY6E, LYSMD4, MAEA, MAFK, MAL2, MAP3K12, MAP6, MAPRE2, MAT1A, MAVS, MBD3, MECR, MEGF8, METTL16,
MGAT4A, MGLL, MICAL1, MIDN, MIER2, MIOX, MIR1915HG, MLLT1, MOB3B, MPPED1, MSRB1, MSRB2, MTFR1, MTMR7, MTPAP, MTURN, MXD4, MYADML2, MYOD1, MYOM2, NACC2, NADK, NAIF1, NANOS1, NBEAL2,
NCS1, NDOR1, NDUFA11, NDUFAF4, NEK4, NEURL1B, NF2, NFIX, NFKBIE, NHLH2, NIBAN1, NKX2-8, NLGN2, NOTUM, NPRL3, NTRK2, NUAK1, NUDT18, NUMBL, NXF1, OCM, ODAD1, ODR4, OGDH, OGFOD2,
OGFOD3, OLFM1, OLFM4, OPA1, OPN1MW, OPRK1, OR10W1, OSR1, OTUD6A, P2RX6, PARD3B, PATJ, PCARE, PCDH15, PCSK9, PDZD11, PFKFB4, PGAM5, PGF, PGPEP1, PHF13, PHF21A, PHF21B, PHYHIP, PI16,
PIK3CD, PIM1, PIP5K1C, PKNOX1, PKNOX2, PLAAT3, PLAGL2, PLCXD3, PLG, PML, POFUT1, POFUT2, POGK, POP4, POU2AF2, POU3F2, PPARA, PPM1F, PPP1R11, PPP3R1, PRDM16, PRDM2, PRELP, PREX1, PRICKLE2,
PRKAA2, PRKCE, PRKRIP1, PROM2, PRPSAP1, PSD, PTCD1, PTGDR2, PTPRF, PTPRH, PXDC1, RAB11FIP4, RAB1B, RAB3B, RAB3IP, RALBP1, RALGAPA2, RAP1GAP2, RASAL2, RASD2, RASSF2, RBFOX3, RBM19, RBMS2, RCC1L,
RCOR1, RER1, RETREG1, REX1BD, RFLNA, RGS3, RHOU, RIC3, RIMKLA, RIMKLB, RLIM, RNF122, RPL36AL, RRP15, RSL1D1, RSU1, RTKN, RTL10, RTL6, RUNX3, SALL3, SAMD4B, SAP18, SAPCD2, SCML2,
SCRT2, SDC1, SDK1, SDK2, SEC22C, SELENOI, SEPTIN9, SERPINF1, SETD1A, SEZ6L2, SFMBT2, SGCD, SGTB, SH3BGRL2, SH3BP2, SH3BP4, SH3PXD2B, SHISAL1, SLC12A3, SLC13A5, SLC22A12, SLC24A4, SLC25A23, SLC25A25, SLC26A1,
SLC29A1, SLC35C1, SLC36A1, SLC46A1, SLC4A2, SLC5A12, SLC6A6, SLC7A1, SLC7A14, SLC8A2, SMCR8, SMG9, SMPD4, SNPH, SNX18, SNX22, SNX29, SNX33, SNX8, SORT1, SOST, SOX10, SOX13, SOX2, SOX8,
SPATA2L, SPEG, SPTBN1, SRRM4, SSC4D, ST8SIA2, STAC3, STAT3, STEAP3, STK24, STRN, STXBP1, SULT1B1, SUN1, SUPT7L, SYNJ2, SYNM, SYNPO2L, SYT12, TACC1, TADA2B, TANK, TBC1D26, TBL1X, TBXA2R,
TECPR2, TEF, TEPSIN, TEX22, THAP8, THEM5, TIGD5, TIPE1, TJAP1, TLE5, TMEM105, TMEM114, TMEM132A, TMEM132E-DT, TMEM139, TMEM151A, TMEM164, TMEM184A, TMEM234, TMEM252, TMPRSS2, TMTC2, TNFRSF10D, TNFRSF8, TNFSF12-TNFSF13,
TNFSF13, TNIP3, TNNI1, TNRC6A, TNS3, TOLLIP, TPPP, TPRA1, TRAF3, TRAK1, TRARG1, TRIM26, TRIM56, TRIM62, TRPM3, TRPV4, TSHZ2, TSPAN11, TSPAN33, TSSK6, TTBK2, TTC7B, TTR, TULP1, TULP4,
UAP1L1, UBE2QL1, UBE3A, UBE4A, UBQLN4, UBXN6, UPF1, USP31, USP6, USP8, UTP25, VAPA, VNN1, VSIG4, VTI1A, VWA5B1, WDR20, WDR33, WNT5B, WNT8B, XRCC3, XRCC6, YBEY, YKT6, ZBTB10,
ZBTB34, ZBTB7B, ZER1, ZFAND6, ZFP41, ZNF112, ZNF148, ZNF202, ZNF205, ZNF213, ZNF229, ZNF282, ZNF324B, ZNF385B, ZNF483, ZNF503, ZNF543, ZNF555, ZNF578, ZNF585A, ZNF585B, ZNF618, ZNF697, ZNF714, ZNF775
